Organism: Homo sapiens
Source: Gene Ontology annotations
Aspect: biological process
Evidence codes: IEA electronic annotation; ISS sequence or structural similarity

Genes annotated directly (3):
- RYR2 (ryanodine receptor 2): involved in, ISS
- SMAD4 (SMAD family member 4): involved in, ISS; IEA
- EDNRA (endothelin receptor type A): involved in, IEA

GO term: left ventricular cardiac muscle tissue morphogenesis
The process in which the anatomical structures of left cardiac ventricle muscle are generated and organized.
Identifier: GO:0003220
Synonyms: left ventricular myocardium morphogenesis
Parent terms: is a ventricular cardiac muscle tissue morphogenesis; part of cardiac left ventricle morphogenesis
